Organism: Homo sapiens
Source: miEAA, GO Annotations indirect mature

microRNAs (23):
- hsa-miR-1244
- hsa-miR-1285-3p
- hsa-miR-193b-3p
- hsa-miR-199a-3p
- hsa-miR-199b-3p
- hsa-miR-222-5p
- hsa-miR-3129-5p
- hsa-miR-3187-5p
- hsa-miR-3606-5p
- hsa-miR-3614-5p
- hsa-miR-3672
- hsa-miR-4714-3p
- hsa-miR-4786-5p
- hsa-miR-5189-5p
- hsa-miR-612
- hsa-miR-6500-3p
- hsa-miR-661
- hsa-miR-6849-3p
- hsa-miR-6860
- hsa-miR-6864-3p
- hsa-miR-769-5p
- hsa-miR-936
- hsa-miR-939-3p

microRNA set: 3-methylcrotonyl-CoA carboxylase complex, mitochondrial (GO:0002169)
